# ELK4 (ETS transcription factor ELK4)

Organism: Homo sapiens
Source: ChEA3 tissue library, fibroblast
Content: genes co-expressed with the factor in samples of this tissue

Co-expressed genes (300):
ZBED6, TAOK1, MED13, RNF169, HOOK3, SETX, NUFIP2, ATXN7, MACF1, PTPN14, ARHGEF12, SMG1, RC3H1, LPP, BRAF, DDX6, SMG1P3, NF1, AFF4, PURB, AP000769.1, PRR14L, AFF1, ARHGAP5, BMPR2,
ZC3H11A, SMCHD1, ATM, TRIP12, PEAK1, MAP3K2, NFAT5, HIVEP1, PRRC2C, ASCC3, AHCTF1, SMG1P1, LCOR, TMED8, TRPS1, MAML2, PTBP3, ZNF621, CEP350, NRIP1, RNF213, RLIM, TEAD1, KLHL15, USP24,
DENND4C, SMAD4, ZNF460, TASOR2, ASH1L, TJP1, TNKS, HELZ, CEP192, FRYL, ZDBF2, SACS, CRYBG3, SFT2D2, ANKRD50, TRPM7, WDFY3, AKAP11, PDS5A, USP34, VCPIP1, PDZD8, UGGT1, WAPL, MED13L,
PCNX1, GSK3B, NSD3, ANKRD17, HIPK1, YES1, USF3, PANK3, OTUD4, KMT2A, NR2C2, HIPK3, ASXL2, TNPO1, GATAD2B, PHC3, SMAD5, RIF1, ALMS1, UTRN, RGPD6, RANBP2, HAPSTR1, UBN2, ERBIN,
FNDC3B, PIK3C2A, NUDT6, ATP13A3, FHIP2A, PLEKHA2, DST, FRS2, APBB2, MTRNR2L10, SP1, ATP11B, XPO4, ARHGAP21, GNAQ, PBRM1, PCM1, NCOA3, FARP2, ARFGEF2, AKAP13, LNPEP, PRKD3, EPC2, ERCC6L2,
ZBTB38, STARD9, CAB39, CBX5, SMAD2, SLC16A7, TGFBR1, RASAL2, MYCBP2, DMXL1, HEATR1, MTX3, CHD2, XRN1, CDK12, CAMSAP2, NHLRC2, AHR, STRN, SPECC1, DCAF16, MTRNR2L1, ZSWIM6, PHF3, ROCK2,
EP300, LATS1, NEDD4, ABL2, FAT1, CCDC6, PHF12, VIRMA, HUWE1, TET2, FAM91A1, SPRED1, ANKIB1, ETS1, UBXN7, GOLGB1, PPFIBP1, LTN1, PRKDC, CPSF2, TTLL5, MTR, SLFN5, ZNF644, KDM7A,
TRIO, AP4E1, QKI, LRP6, DOCK1, SH3D19, ATP6V0A2, VPS13A, NUP153, RAPH1, BACH1, ATG2B, VPS13B, CLASP1, ZNF217, WNK1, NOTCH2NLA, SLMAP, MBD5, FGF2, ACAP2, MIB1, KMT2C, ZNF587B, TIGD1,
DENND4A, BIRC6, ARHGAP32, TNRC6A, TCF4, WDR7, SNTB2, IQGAP1, SP3, DSEL, RASSF8, ICE1, CNOT1, DYRK1A, DNAJC13, PPP4R2, DICER1, ZMYM4, HYCC1, DOCK7, SOS1, PALM2AKAP2, TLK2, RFX7, BOD1L1,
MYSM1, RBM27, RC3H2, UHMK1, ZC3H12C, VGLL3, AKT3, HECTD1, UBR4, CDR1, BLTP1, RP11-278C7.2, TMOD3, POMK, ITCH, APOL6, SLF2, NOTCH2, OGA, DDX17, SSH1, CHD1, MBNL1, SEC24A, ZKSCAN8,
EPS15, VPS13C, AGO2, BPTF, FMNL3, WDR26, ZNF264, ZNF562, IPO7, PSD3, REL, ECPAS, TMF1, STAG1, AFG2A, WWC2, GLIS3, ZNF281, PSME4, SMC5, NAMPT, TNRC6B, UBR3, RALGAPA1, MGA,
MARF1, ZNF280D, PPP1R15B, IRAK3, IPMK, FBXO30, MALT1, GNA13, UBR1, SOCS4, USP37, RBMS1, ERN1, RP11-445J14.1, ASAP1, KLF9, WDR36, OGFRL1, IRGQ, BRWD1, NBEAL1, IL1A, MCL1, PRDM2, PDE4D
